Relations of Homo sapiens LRP2 in curated interaction databases, through Pathway Commons

LRP2 interacts with ABL1 (IntAct) [PMID 17474147]; ACAD9 (BioGRID) [PMID 32877691]; ALB (BioGRID/HPRD) [PMID 8898021, 11158855]; ALKAL2 (BioGRID) [PMID 33961781]; AMBN (IntAct/BioGRID) [PMID 28514442, 33961781]; ANAPC10 (BioGRID) [PMID 10827173]; ANKRA2 (BioGRID/HPRD) [PMID 11095640, 22649097]; ANKRD36B (BioGRID) [PMID 33961781]; ANKS1B (BioGRID/HPRD) [PMID 12508107]; APBA2 (BioGRID/HPRD) [PMID 10827173]; APBB1 (HPRD) [PMID 9837937]; APOB (HPRD) [PMID 10330424]; APOE (BioGRID/HPRD) [PMID 7768901, 11421580]; APOH (BioGRID/HPRD) [PMID 9727058]; APP (BioGRID) [PMID 9228033]; APPL1 (IntAct) [PMID 21971085]; ARHGAP19 (IntAct/BioGRID) [PMID 28514442, 33961781]; ATN1 (IntAct/BioGRID/HPRD) [PMID 16713569]; BRD1 (BioGRID) [PMID 31753913]; CALCA (BioGRID) [PMID 33961781]; CBX5 (IntAct) [PMID 21888893]; CCDC59 (IntAct/BioGRID) [PMID 28514442, 33961781]; CCN2 (IntAct/BioGRID) [PMID 28514442, 33961781]; CDC42 (BioGRID) [PMID 18426980]; CFTR (IntAct) [PMID 36012204].
LRP2 interacts with CLU (BioGRID/HPRD) [PMID 7768901, 9228033, 17260971]; CTNNB1 (IntAct) [PMID 20195357]; CUBN (HPRD) [PMID 11994745]; CUL3 (BioGRID) [PMID 35563538]; CXCL16 (BioGRID) [PMID 33961781]; DAB1 (BioGRID/HPRD) [PMID 10827173, 12508107]; DAB2 (IntAct/BioGRID/HPRD) [PMID 10769163]; DCLK1 (IntAct/BioGRID) [PMID 32707033]; DEFB125 (BioGRID) [PMID 33961781]; DKK2 (BioGRID) [PMID 33961781]; DLG1 (HPRD) [PMID 12713445]; DLG2 (BioGRID/HPRD) [PMID 12713445]; DLG3 (BioGRID/HPRD) [PMID 12713445]; DLG4 (BioGRID/HPRD) [PMID 10827173, 12713445]; DLK2 (IntAct/BioGRID) [PMID 28514442]; DYRK1A (IntAct) [PMID 35914814]; EEA1 (IntAct) [PMID 21971085]; EGFL6 (IntAct/BioGRID) [PMID 28514442]; EMX2 (BioGRID) [PMID 33961781]; FBXO2 (BioGRID) [PMID 33961781]; FEZF1 (BioGRID) [PMID 33961781]; FGF17 (BioGRID) [PMID 33961781]; FGFRL1 (IntAct/BioGRID) [PMID 28514442]; FHIP1A (IntAct) [PMID 34882091]; FHIP1B (IntAct) [PMID 34882091].
LRP2 interacts with GC (BioGRID/HPRD) [PMID 11717447]; GCG (BioGRID) [PMID 33961781]; GIPC1 (BioGRID/HPRD) [PMID 10827173, 11912251, 12508107]; GJA1 (BioGRID) [PMID 34079125]; GLA (IntAct) [PMID 21949853]; GLI4 (BioGRID) [PMID 33961781]; GPRASP1 (HPRD) [PMID 11274227]; GREM2 (BioGRID) [PMID 33961781]; HOOK1 (BioGRID) [PMID 28718761]; IFITM1 (BioGRID) [PMID 34709727]; IFITM3 (BioGRID) [PMID 34709727]; IGFBP3 (BioGRID) [PMID 33961781]; IGFL3 (BioGRID) [PMID 33961781]; IL10 (BioGRID) [PMID 33961781]; IL20 (BioGRID) [PMID 33961781]; INS (HPRD) [PMID 9773776]; INSL6 (IntAct/BioGRID) [PMID 28514442, 33961781]; INSR (IntAct/BioGRID) [PMID 35384245]; ITGB1BP1 (BioGRID/HPRD) [PMID 10827173]; KRAS (BioGRID) [PMID 34079125]; LAMP2 (BioGRID) [PMID 34079125]; LAMP3 (BioGRID) [PMID 34079125]; LAMTOR1 (BioGRID) [PMID 34079125]; LCN2 (HPRD) [PMID 15670845]; LDLRAP1 (BioGRID/HPRD) [PMID 14528014].
LRP2 interacts with LECT2 (BioGRID) [PMID 33961781]; LGALS1 (BioGRID) [PMID 33961781]; LPA (BioGRID/HPRD) [PMID 10073957]; LPL (BioGRID/HPRD) [PMID 7686151]; LRP2BP (BioGRID) [PMID 12508107]; LRPAP1 (IntAct/BioGRID/HPRD) [PMID 7512726, 11912251, 16101684, 28514442, 33961781]; M6PR (IntAct) [PMID 21971085]; MAGI1 (BioGRID/HPRD) [PMID 11274227]; MANSC1 (IntAct/BioGRID) [PMID 28514442, 33961781]; MAP7 (BioGRID) [PMID 33961781]; MAPK8IP1 (BioGRID/HPRD) [PMID 10827173, 12508107]; MAPK8IP2 (BioGRID/HPRD) [PMID 10827173, 12508107]; MDK (HPRD) [PMID 10772929]; MEPE (IntAct/BioGRID) [PMID 28514442, 33961781]; MRPL11 (BioGRID) [PMID 32877691]; MTRF1 (BioGRID) [PMID 32877691]; NOS1AP (BioGRID/HPRD) [PMID 10827173]; NPTX1 (BioGRID) [PMID 33961781]; NTN5 (BioGRID) [PMID 33961781]; OBP2A (BioGRID) [PMID 26186194]; OCRL (IntAct) [PMID 21971085]; PDGFD (IntAct/BioGRID) [PMID 28514442, 33961781]; PIP5K1C (HPRD) [PMID 10827173]; PLAU (BioGRID/HPRD) [PMID 8344937]; PPIB (IntAct/BioGRID) [PMID 30021884].
LRP2 interacts with PRSS23 (BioGRID) [PMID 26186194]; RAB11A (BioGRID) [PMID 34079125]; RAB2A (BioGRID) [PMID 34079125]; RAB35 (BioGRID) [PMID 34079125]; RAB4A (BioGRID) [PMID 34079125]; RAB5A (BioGRID) [PMID 34079125]; RAB5C (BioGRID) [PMID 34079125]; RAB7A (BioGRID) [PMID 34432599]; RAB9A (BioGRID) [PMID 34079125]; RAC1 (BioGRID) [PMID 18426980]; RBP1 (BioGRID/HPRD) [PMID 10203351]; RHOA (BioGRID) [PMID 18426980, 31871319]; RHOQ (BioGRID) [PMID 31871319]; RIBC2 (IntAct/BioGRID) [PMID 28514442, 33961781]; RNASE13 (BioGRID) [PMID 26186194]; RNF123 (BioGRID) [PMID 29676528]; SCGB1A1 (BioGRID/HPRD) [PMID 11278724]; SCN3A (BioGRID) [PMID 10827173]; SEC61B (BioGRID) [PMID 34079125]; SEC62 (BioGRID) [PMID 34079125]; SEMG1 (BioGRID) [PMID 33961781]; SERPINE1 (HPRD) [PMID 8344937]; SHBG (BIND) [PMID 16143106]; SLC9A3 (HPRD) [PMID 10364184]; SNW1 (BioGRID) [PMID 33961781].
LRP2 interacts with SNX17 (BioGRID) [PMID 12169628]; SOST (IntAct/BioGRID) [PMID 28514442, 33961781]; SP1 (IntAct/BioGRID) [PMID 35140242]; STIM1 (BioGRID) [PMID 34079125]; STX7 (BioGRID) [PMID 34079125]; SULF2 (BioGRID) [PMID 33961781]; SYNJ2BP (BioGRID/HPRD) [PMID 10827173]; SYT1 (IntAct/BioGRID) [PMID 28514442]; TAFA3 (IntAct/BioGRID) [PMID 28514442, 33961781]; TAFA4 (IntAct/BioGRID) [PMID 28514442]; TG (HPRD) [PMID 9492085]; THBS1 (BioGRID) [PMID 7775583]; TIMP3 (BioGRID) [PMID 33961781]; TLN1 (HPRD) [PMID 10827173]; TMEM17 (IntAct/BioGRID) [PMID 26638075]; TNFAIP6 (BioGRID) [PMID 33961781]; TRIM33 (BioGRID) [PMID 31753913]; TTR (HPRD) [PMID 10982792]; USP40 (BioGRID) [PMID 35605301]; UTP14C (BioGRID) [PMID 33961781]; UTS2 (HPRD) [PMID 12508107]; VDAC2 (IntAct/BioGRID) [PMID 30021884]; VIP (IntAct/BioGRID) [PMID 28514442, 33961781]; WFDC1 (BioGRID) [PMID 33961781]; ZBTB48 (IntAct/BioGRID) [PMID 28514442].
LRP2 interacts with ZC2HC1C (BioGRID) [PMID 33961781]; ZFP41 (IntAct/BioGRID) [PMID 26186194, 28514442, 33961781]; ZNF224 (IntAct/BioGRID) [PMID 28514442, 33961781]; ZNF264 (IntAct/BioGRID) [PMID 28514442, 33961781]; ZNF408 (IntAct/BioGRID) [PMID 28514442, 33961781]; ZNF517 (BioGRID) [PMID 33961781]; ZSCAN29 (IntAct/BioGRID) [PMID 28514442, 33961781].